Organism: Drosophila melanogaster
Source: Gene Ontology annotations
Aspect: biological process
Evidence codes: IGI genetic interaction; IMP mutant phenotype

Genes annotated directly (1):
- Usp30 (Ubiquitin specific protease 30): involved in, IGI with Pink1 PMID:24896179; IMP PMID:37535686

Further genes annotated to more specific terms (1):
mask

GO term: negative regulation of mitophagy
Any process that stops, prevents or reduces the frequency, rate or extent of mitophagy.
Identifier: GO:1901525
Synonyms: down regulation of macromitophagy; down-regulation of macromitophagy; downregulation of macromitophagy; negative regulation of macromitophagy
Parent terms: is a negative regulation of macroautophagy; is a regulation of mitophagy; is a negative regulation of autophagy of mitochondrion
Regulates: negatively regulates mitophagy
Child terms with annotated genes: negative regulation of type 2 mitophagy (1)
